# positive regulation of glucose metabolic process

Organism: Mus musculus
Source: Gene Ontology annotations
Aspect: biological process
Evidence codes: IDA direct assay; IEA electronic annotation; IMP mutant phenotype; ISO sequence orthology; ISS sequence or structural similarity

Any process that increases the rate, frequency or extent of glucose metabolism. Glucose metabolic processes are the chemical reactions and pathways involving glucose, the aldohexose gluco-hexose.

Genes annotated directly (6):
- Akt1 (Akt serine/threonine kinase 1): involved in, IEA; ISO
- Akt2 (Akt serine/threonine kinase 2): involved in, IEA; ISO
- Gpld1 (glycosylphosphatidylinositol specific phospholipase D1): involved in, IDA (occurs in type B pancreatic cell) PMID:20153004
- Irs2 (insulin receptor substrate 2): involved in, IEA; ISO
- Mup1 (major urinary protein 1): involved in, IDA PMID:19258313; IDA PMID:19336396
- Slc45a3 (solute carrier family 45, member 3): involved in, IMP (occurs in oligodendrocyte) PMID:22521588

Genes annotated directly: involved in, ISS (5):
Mup11, Mup2, Mup3, Mup4, Mup5

Genes annotated directly: involved in, ISO (5):
Irs1 Pmaip1 Rgn Slc25a12 Src

Further genes annotated to more specific terms (56):
- Phkg2 (phosphorylase kinase, gamma 2 (testis))
- Ddb1 (damage specific DNA binding protein 1)
- Sorbs1 (sorbin and SH3 domain containing 1)
- Sirt6 (sirtuin 6)
- Epm2aip1 (EPM2A interacting protein 1)
- Ppp4r3b (protein phosphatase 4 regulatory subunit 3B)
- Foxo1 (forkhead box O1)
- Cd36 (CD36 molecule)
- Hmgb1 (high mobility group box 1)
- Esrrb (estrogen related receptor, beta)
- Adra1b (adrenergic receptor, alpha 1b)
- Ppp1ca (protein phosphatase 1 catalytic subunit alpha)
- Arpp19 (cAMP-regulated phosphoprotein 19)
- Sirt7 (sirtuin 7)
- C1qtnf2 (C1q and tumor necrosis factor related protein 2)
- Ptpn2 (protein tyrosine phosphatase, non-receptor type 2)
- Ppargc1a (peroxisome proliferative activated receptor, gamma, coactivator 1 alpha)
- Tcf7l2 (transcription factor 7 like 2, T cell specific, HMG box)
- Ctdspl2 (CTD small phosphatase like 2)
- Igf2 (insulin-like growth factor 2)
- Cry1 (cryptochrome circadian regulator 1)
- Kat2a (K(lysine) acetyltransferase 2A)
- Kat2b (K(lysine) acetyltransferase 2B)
- Prkaca (protein kinase, cAMP dependent, catalytic, alpha)
- Hif1a (hypoxia inducible factor 1, alpha subunit)
- Pfkfb1 (6-phosphofructo-2-kinase/fructose-2,6-biphosphatase 1)
- Prkag2 (protein kinase, AMP-activated, gamma 2 non-catalytic subunit)
- Insr (insulin receptor)
- Oprm1 (opioid receptor, mu 1)
- Pth (parathyroid hormone)
- Supt20 (SPT20 SAGA complex component)
- Ins2 (insulin II)
- Hnf4a (hepatic nuclear factor 4, alpha)
- Ppp1r3b (protein phosphatase 1, regulatory subunit 3B)
- Tox4 (TOX high mobility group box family member 4)
- Phka1 (phosphorylase kinase alpha 1)
- Gcg (glucagon)
- Ppp4r3a (protein phosphatase 4 regulatory subunit 3A)
- Wdr5 (WD repeat domain 5)
- Ppara (peroxisome proliferator activated receptor alpha)
- Prkag1 (protein kinase, AMP-activated, gamma 1 non-catalytic subunit)
- Phkb (phosphorylase kinase beta)
- Stk11 (serine/threonine kinase 11)
- Adcy10 (adenylate cyclase 10)
- Prkag3 (protein kinase, AMP-activated, gamma 3 non-catalytic subunit)
- Sirt1 (sirtuin 1)
- Igf1 (insulin-like growth factor 1)
- Creb1 (cAMP responsive element binding protein 1)
- Ppp1r3g (protein phosphatase 1, regulatory subunit 3G)
- Dyrk2 (dual-specificity tyrosine phosphorylation regulated kinase 2)
- Ppp1r3e (protein phosphatase 1, regulatory subunit 3E)
- Gpt (glutamic pyruvic transaminase, soluble)
- Dgat2 (diacylglycerol O-acyltransferase 2)
- Nnmt (nicotinamide N-methyltransferase)
- Ins1 (insulin I)
- Gck (glucokinase)

Identifier: GO:0010907
Synonyms: positive regulation of glucose metabolism
Parent terms: is a regulation of glucose metabolic process; is a positive regulation of carbohydrate metabolic process; is a positive regulation of small molecule metabolic process
Regulates: positively regulates glucose metabolic process
Child terms with annotated genes: positive regulation of gluconeogenesis (33); positive regulation of glycogen metabolic process (27)
